Organism: Homo sapiens
Source: Enrichr library Enrichr Submissions TF-Gene Coocurrence
Set type: genes that most often occur with a transcription factor in gene lists submitted by users
Resource: http://amp.pharm.mssm.edu/Enrichr

Genes (299):
NFIL3, SGK3, PAG1, ABCA1, ENO1, IRF1, ENC1, ZHX2, KLF13, FLNB, WDR74, TXNIP, HSPB1, ITM2C, MT2A, EIF1, CTDSP2, LZTS2, MYC, DUSP6, ARMC5, FANCA, ATF3, DDOST, CPEB4,
GRN, NFKBIZ, PPRC1, SOX4, MAP3K8, FEM1C, IRS2, CHEK2, TLE1, B3GNT2, EEIG1, ARID3A, MRPS7, DUSP4, JAG1, TIPARP, AHNAK, HMOX1, NUAK2, NR4A2, IRF2BPL, SREBF1, PHLDA1, TOB2, GADD45G,
FKBP5, NOL6, ABTB2, EGR1, ZC3H4, GADD45A, HHAT, ADM, CRY2, FOSB, LFNG, RHOB, PKM, HSPA8, SLC43A2, HEXIM2, MNT, BTG2, HMGA1, SUN2, GDF15, TRIM8, CCN1, IVNS1ABP, MRPS12,
SMIM29, BBC3, ID2, TSC22D2, PIM3, EFNA1, MARCKSL1, PTP4A3, TXNRD1, DDR2, MAZ, PER1, MAP1LC3B, HOOK2, TLCD1, ESYT1, TRMT61A, NCOA3, TENT5C, FOSL2, SOCS3, IER5, STAT6, HES1, ZFP36L1,
KLF2, NEAT1, JUND, ST3GAL1, MBNL1, ATF4, ITPKB, SP1, HNRNPU, TSC22D3, IER2, KDM6B, CKB, ALDOA, PKN1, STK40, ZMIZ1, LGALS3, ID3, PPP1R15B, NR4A1, EPRS1, SESN2, EDN1, HECA,
TUBA1A, BCL2L11, VEGFA, CISD2, MYLIP, RRS1, H3-3B, SERPINB8, MLF2, FSCN1, TNFAIP3, ERRFI1, PFKFB3, DUSP1, DDIT3, PLEC, BCL3, SLC2A1, CSRNP1, SERTAD1, CDC42EP4, ID1, SOCS2, PLEKHG2, KLF10,
TRIM41, GADD45B, AGO2, CCN2, CCND1, ZC3H12A, PXDN, NABP1, DPYSL2, SRSF1, MRPL41, KLF4, PATZ1, PIGU, MCL1, ETS2, BRD2, SQSTM1, GLUL, RCC2, LRIG1, CXCR4, ZFP36, NFKBIA, H2BC21,
JADE2, SMAD7, EHD1, PPP1R15A, LMNA, MALAT1, PIK3R1, MXI1, SLC3A2, FTH1, AURKB, CCNG2, ZMYND8, SGK1, TSC22D1, CXXC5, UBC, KHSRP, PLEKHO1, FOXO3, FBXO33, SLC38A2, PRDM1, TUBA1B, PPP1R10,
PHF12, POLR1B, DDIT4, AMOTL2, TRIB1, SLC61A1, SMAD3, HEXIM1, TRAF3, PIM1, VIM, RGS16, PDPK1, MKNK2, NOTCH1, GPI, HNRNPA1, SRCAP, FOS, FAM43A, COLEC11, EFNA2, ARRDC3, BHLHE40, TOB1,
SPHK2, BCDIN3D, JUNB, MAFF, RBM14, HERPUD1, DNPEP, TNFRSF12A, MELTF, DLC1, MEF2D, THBS1, DLGAP4, CDKN1A, ZFP36L2, JDP2, NAPSA, SESN1, PMEPA1, PRG2, FRAT2, RELB, IRF2BP2, RARA, MRTFA,
HOOK1, GSE1, DUSP16, NEURL1, CEBPB, EEF2, PRKCSH, DUSP5, DHX8, KLF9, GAPDH, JUN, CADM1, STAT1, POLR2A, ARID5B, KLF6, TGIF1, PITRM1, CELSR1, DNAJB1, CHD6, H2AX, BAZ2A, POLR1G,
PHLDA3, SLC7A5, XBP1, BTG1, MEPCE, BCL6, NPPC, DHRS3, RUNX1, JUP, TUBB, CITED2, HNRNPF, CCNL1, ZFHX3, CIRBP, FXR2, MIDN, NHERF1, H1-2, CBX4, RGS2, PRNP, ARHGAP45

Gene set: ZC3H10
